Organism: Mus musculus
Source: Rat Genome Database disease ontology annotations
Evidence codes: IAGP association of genotype and phenotype; ISO sequence orthology

Genes annotated directly (1):
- Wdr35 (WD repeat domain 35): IAGP from MouseDO; ISO from OMIM; ISO from ClinVar PMID:16199547

Disease: short-rib thoracic dysplasia 7 with or without polydactyly
An asphyxiating thoracic dystrophy that has material basis in homozygous or compound heterozygous mutation in the WDR35 gene on chromosome 2p21.1.
Identifier: DOID:0110090
Synonyms: short rib-polydactyly syndrome 5; short rib-polydactyly syndrome type V; SRPS5; SRTD7
Parent terms: is a asphyxiating thoracic dystrophy; is a autosomal recessive disease; is a digenic disease
